Disease: embryonal carcinoma
Species: Danio rerio
Database: Alliance of Genome Resources disease annotations
Description: An embryonal cancer that is a type of germ cell tumour that is located in the ovaries or located in the testes.
Identifier: DOID:3308
Synonyms: embryonal carcinomas; primary extragonadal embryonal carcinoma
Parent terms: is a carcinoma; is a embryonal cancer
Child terms with annotated genes: embryonal rhabdomyosarcoma (2)
Evidence codes: IEA electronic annotation

Associated genes (10):
- alp3 (alkaline phosphatase 3): implicated via orthology, IEA based on PHO8 (Sce)
- alpi.1 (alkaline phosphatase, intestinal, tandem duplicate 1): implicated via orthology, IEA based on PHO8 (Sce)
- alpi.2 (alkaline phosphatase, intestinal, tandem duplicate 2): implicated via orthology, IEA based on PHO8 (Sce)
- ccna2 (cyclin A2): marker via orthology, IEA based on CCNA2 (Hsa)
- chek2 (checkpoint kinase 2): marker via orthology, IEA based on CHEK2 (Hsa)
- fgf8a (fibroblast growth factor 8a): marker via orthology, IEA based on FGF8 (Hsa)
- fgf8b (fibroblast growth factor 8b): marker via orthology, IEA based on FGF8 (Hsa)
- inha (inhibin subunit alpha): marker via orthology, IEA based on INHA (Hsa)
- pou5f3 (POU domain, class 5, transcription factor 3): marker via orthology, IEA based on POU5F1 (Hsa)
- rb1 (retinoblastoma 1): marker via orthology, IEA based on RB1 (Hsa)

Further genes annotated to more specific terms (2):
- dicer1 (dicer 1, ribonuclease III)
- slc67a1 (solute carrier family 67 member 1)
